# GSC2 (goosecoid homeobox 2)

Organism: Homo sapiens
Source: ChEA3, GTEx co-expression library
Content: the 300 genes whose expression follows the factor's most closely across GTEx samples

Co-expressed genes (300):
MAGEB2, MAGEA4, LUZP4, MAGEC1, MAGEA3, TFDP3, PASD1, MAGEC2, ESX1, MAGEA6, ANHX, DCAF4L1, ACTL8, MAGEB1, PPP4R3C, DMRT1, MAGEA1, DPPA2, CHEK2P2, PRAME, TKTL1, RBMXL3, TSPYL6, C19orf84, TOPAZ1,
MAGEB6, DCAF4L2, TRIM71, TAF7L, TRPC5OS, PIWIL2, FATE1, KIAA1210, MAGEB3, LINC01148, NANOS2, MAGEB16, CTCFL, MAGEB10, SAGE1, FOXR1, PAGE5, TRIM60, PRND, RTL9, TSPY2, DEFB119, LINC01947, PAGE1, SSX3,
RHOXF2, SPO11, CCNB3, MAGEA11, ASZ1, CST9L, DEFB123, ISYNA1, DCAF8L1, FMR1NB, DAZL, DCAF12L1, PRR23A, MORC1, TDRD1, GLUD2, SMC1B, CMTR1, MEIOSIN, SEPTIN14, VCX3A, LINC01511, SLC52A3, EPPIN, STK31,
LINC01019, DPEP3, FBXO47, SYCP1, OOSP2, NR6A1, LINC01647, BUD23, TOMM34, ZCWPW1, MAGEB4, TSPY1, FOXR2, TEX101, RNF17, PRR23B, SYCP3, PAGE2, STRN4, PRDM9, DMRTC2, TDRD12, ASB9, RHOXF2B, MAGEA10,
WFDC6, C18orf63, EZHIP, CCDC172, MEIOB, DDX43, XAGE5, LINC00564, TEX14, NXF3, STAG3, UTF1, TDRG1, DCAF8L2, BTBD18, TSPY10, RBM46, WNK3, ZNF729, MAJIN, RBM44, ZNF541, PHF8, RAD51AP2, SUPT5H,
HORMAD1, KEL, PNMA6E, C5orf47, KDM1A, XRCC6, TERB1, HENMT1, GSTM3, TDRD5, MAGEA12, ANKRD31, KDM5B, FKBP6, REEP6, AACSP1, DMRTB1, MOV10L1, SERPINA5, DDX4, HERC5, NUP188, TEX19, RAD9B, RBMY1E,
SSX1, LIN28B, SLC25A31, LINC02096, SBNO1, ZNF560, FAM9A, BAG6, KASH5, OTUD6A, CCDC73, PHF13, ZNF711, TUBB4B, DPPA4, TBX22, LINC01692, IFI27L1, ESPN, FTHL17, ADAD2, USP26, INCA1, HORMAD2, LINC02116,
CT47B1, KIF24, VCX2, SYCP2, PRDM7, MIR202HG, RBMY2FP, PRRC2A, ZSCAN5B, RAE1, HMGN5, NPAP1, SYNGR4, SAP130, EID3, GGA1, CBX2, BRME1, MED15P9, LINC01030, PLEKHG4, TDRD9, PRR19, POLRMT, SENP1,
FBRS, C1orf146, CT55, LINC01206, AP2A1, PRDM14, H2BC1, LINC01419, WDR62, FRMPD1, CRYGC, SLC6A10P, TPRX1, TEX12, TSPY3, IHO1, NCOR1P1, REDIC1, MEX3B, TCAM1P, GDPD4, EXD1, DOT1L, KCTD19, HSF2BP,
MEIOC, NAA11, C2orf78, TEX30, RBMXL2, TSPYL5, PTPRVP, SCAND3, PKMYT1, KCNK13, SYCE1, USP42, KRABD1, MAGEB18, PSMA8, IFT122, PRSS38, GPR137, CHODL, DNAJC5G, TRIM28, TEX15, TDRD6, UBR4, PIWIL1,
SPATA22, AURKC, SETD1A, TCF3, LINC01838, LINC01203, MRGBP, TESMIN, POMT2, PPM1G, DHX30, RAD17, ZNF473, FAR2P1, NLRP4, MED26, ZPBP2, SLC25A3P1, SHOC1, STK11, SRRT, LINC00837, SRRM2-AS1, CCT2, SFMBT1,
TGIF2LY, TUBA3D, ATP8B5P, TRIP12, SAYSD1, COX6B2, FOXN4, MAEL, LINC00477, LINC01606, PRR23C, BOLL, WDR87, DBF4B, COX8C, DNAH8, VCX, LDHAL6B, NUP210L, VCX3B, PHF7, LINC01683, LINC00661, LINC01015, STKLD1
